Organism: Homo sapiens
Source: Harmonizome dataset COSMIC Cell Line Gene Mutation Profiles
Set type: cell line
Association: gene-cell line associations by mutation of gene in cell line
Measurement: gene mutation by data aggregation

Genes (583):
SIGLEC8 USP8 PADI4 ADAMTS5 CACNA2D1 GPRC5C PCDHGC3 GRID2IP LZTS1 NT5C3A SLC13A1 INO80D CA5BP1 POLE ZNF536 ZACN SDHA OPN4 KCNT1 TNRC6A WDR26 RING1 HTR3C TCF21 AKAP12
LRRTM3 MYH2 AGBL4 TXLNB HYDIN SGIP1 A1CF RIN3 TOX3 C8G THSD7A RABGEF1 EPHB2 RADIL ZNF561 ASXL3 VPS18 SAMD9 OVGP1 ZNF365 ZFP36L2 CCR10 MLLT10 MMS22L RHBDF1
BECN1 GPR108 SNX20 ZFPM2 ZW10 MUC17 PCNX4 KRTAP5-10 CYP11B2 ARID4A SLC5A1 CAPG ZNF681 MXRA5 BTBD3 ABCA6 DIO3 OR8H1 NDN DMRTA2 CTTN PITX1 TSC2 NBEAL1 CFTR
HOXA11 KRT222 MYOF AADACL4 CTSF GLYATL1 BTRC TRIM49 ATP8A2 KIF14 CDH12 ZSCAN5C SACK1G LRRC31 AMPH BRAF ZSCAN25 RABIF PLEKHA8P1 CPNE4 BTN3A3 GOLGA6D NECTIN2 EPB41L4A TBX21
ITPR2 KMT2E PLA2G4E IL20RA SPRYD7 YTHDF3 PGM1 PLXNA4 KCNJ15 POU6F2 ZNF385A RTTN ATP10A BCOR PLD2 OR51F2 DTX4 OVCH1 TOP3B OR10A3 ZC3H12B TAS2R9 PKN1 PSG5 PCDHGB1
NXNL1 PTPN13 ZFP28 THSD7B TRPV5 EYA4 PLCZ1 ZIM3 ETF1 PTK2B ARID2 SHOX2 SCN10A ZNF789 MAGI1 MMP3 MACF1 ACSF3 SORCS3 FCGBP OR2V2 GLI3 TRAPPC12 CCDC39 PCDHB8
LRP4 E2F7 ZNF396 MMGT1 EXOC6 CPNE6 SLC2A9 MRPS30 VCF2 CAPN14 HRNR TBX6 AMER2 ADAMTS18 P3H1 ADAMTS16 PCDHA5 MCPH1 ADRA1A PRR3 MMP16 MAT1A RUNX3 FLNC ACTRT2
PDPR ABCA13 ZNF99 GOLGA4 RAP1GAP2 KRT32 ATP2B3 SLC22A8 HNRNPH1 ALPI PACS2 IQCF2 SHC2 OR5K3 SI AQR AP3B2 ANKRD54 TRDN CCDC3 AACS FPGT INSR TP73 AAAS
LPIN3 GPR139 FGFR1OP2 PCDHA11 AFAP1L2 CMTR1 EFCAB11 CLEC12B OCA2 SLCO2B1 RBM26 OR4K14 WDR49 TOP2B F8 FAM180A ANO1 NKX2-5 PGAM1 ZNF573 CTCFL CEP128 NAALADL1 SGO2 ELK4
TAF1L MAMDC4 DNAI3 CCDC30 ZBTB38 CHRM2 GRIA1 GABRA6 TCEA2 CCDC136 MUC12 MUC5B OR51J1 TMPRSS9 SRRT RASGRP4 PELP1 NUP160 GPT ZNG1A KDM4C PIEZO1 HELZ2 OSGIN1 PRAMEF10
UTRN FZD2 SDK2 DOCK7 SNIP1 HSPA1B SLC5A11 VIP CFAP46 FARSB RPS8 PDE6C CR1 PKP1 ATP8B4 CTNNB1 FAM120B SEMA3E LMNB2 PCF11 IFNL1 SIK1 ZNF114 TTC14 GBF1
SEC14L6 RFLNB SPOCK3 RRBP1 NCR1 RNF10 IARS2 H3C7 GAL3ST2 EDARADD CDC23 SRRM4 SIGLEC6 LAMA1 HS3ST3B1 KCNB1 CRB1 GCK SEMA5B FSCB TAAR2 CXCL8 SLC4A2 PRSS38 SEMA6D
CARS1 VASH1 MKS1 ANK1 DYSF TMC1 KLHL32 DST CORO1C ZNF260 TMC6 SRGAP2 COL24A1 TNS2 FNDC1 NCKAP5 BRF2 LILRA2 ZNF91 UAP1 C2CD5 ANKRD52 DMRTB1 MSH2 HSDL1
HEATR1 KCNQ5 ZCWPW2 PCDH7 HOXC4 UBE3D DYNC1I1 PITRM1 MSH4 ENGASE MON2 IGDCC4 ESRRB LRP2 HPSE2 ADARB2 AMER3 DCHS1 STARD9 NEXMIF TRIM9 OR9I1 MYH15 DIAPH1 CDH20
ASCC2 CNOT1 CYP4X1 PIK3C2A TMLHE MEF2C ABCC12 PIK3R4 HOXB3 MAB21L3 NUP58 ARID5B ZNF341 RBM10 LINC00336 RHPN2 D2HGDH VRTN FUT5 NADK2 PDE3A LIG1 SLC17A6 TRIML2 ULK1
AREL1 OR2W3 EPN3 XKRX ZC3HAV1L ALG10 LRRC46 PTPA SORCS1 FLNB FKTN USP41P ZNF212 ADGRL3 FRMPD3 ABCA5 MGAT5B NOX3 VIRMA ACO1 ACSM5 SP3 MYH13 VIPAS39 CCN2
MYO18B SEC31A ZNF22 IREB2 ASPM GABRP ITPR3 SDCCAG8 PNKD CDK15 CDH11 CD1A MUC4 GPLD1 IRGC PSMD2 CCL11 CPN1 SLC5A10 ELFN1 SLC7A2 ZNF160 EFL1 KRTAP10-2 PIGQ
KNL1 LOXHD1 TTYH2 CYRIB IFT20 FYB1 PCNX3 CORO7 CHD1 DNAH14 SAMD3 MCMBP SMIM43 AHNAK UNC13D ZFHX4 TMEM232 TRIOBP FBN3 COPA FAM110B UNC45B OR52H1 YARS1 SCN2A
CUBN PCDH17 FBXO39 PRB2 ARSH TYRO3 CORIN LEF1 TPP1 FRG2C PTGER3 TDRD5 MIX23 VWA5B1 BPTF CDK5RAP2 AGAP3 KCNH3 CD180 PDE2A WDR41 ZPBP BTBD7 AP5Z1 NUDT12
RHBDF2 FADS6 ABCG1 ENPEP KRAS UNC5CL TPTE MUC5AC KCNT2 RNASE12 ZSCAN5DP ZNF318 RGS22 CCDC33 NAP1L2 SLC12A7 SH3TC2 NPHP4 GARIN3 SLC25A39 NR6A1 PKP4 MMP11 PILRB KIAA0232
RPS6KA4 ALAS2 HMCN1 CAD VARS1 MYO16 LRRC18 PRR14 DNAH9 TEAD3 LRIG3 NLRP8 STARD8 COPS7A PHKB ZNF347 TACSTD2 GLP1R FAM13C TRIM16 PRUNE2 CRAMP1 OPTN TNRC18 TSHZ1
SCAF8 ZSCAN1 SIPA1L1 CALHM4 MUC6 MYO5A PLCD1 SLC39A3 ATRNL1 ADGRV1 MCM2 OR4C6 RTN1 ADM2 DLGAP1 GDF3 MAML1 YTHDC2 OLFML2A XRCC2 MTMR8 KRT9 KRTCAP3 DCAF1 KLF13
TTN EFCAB6 ADAMTS13 ADAMTS19 PCLO PCDH10 AKAP9 EIF3H PHLDB2 RABL3 FHIP2A TOMM6 CDH17 SEPTIN7 KLHL40 PRDM9 ANO9 DDX60L TM4SF1 LRFN1 PHKG2 TTLL12 RPL28 CHRNA2 SREK1
ADAMTS9 KPRP SHPRH SVIL NPIPB15 MFSD1 CNST GARIN1B

Set: A427
